spermatogenic failure, X-linked, 9
Homo sapiens, GenCC gene-disease validity submissions

Identifier: MONDO:0976123

Genes (1):
- RBBP7 (RB binding protein 7, chromatin remodeling factor): limited (x-linked, Ambry Genetics)
